Set: EWSR1
Species: Homo sapiens
Database: Harmonizome dataset Hub Proteins Protein-Protein Interactions
Description: EWS RNA-binding protein 1. This gene encodes a multifunctional protein that is involved in various cellular processes, including gene expression, cell signaling, and RNA processing and transport. The protein includes an N-terminal transcriptional activation domain and a C-terminal RNA-binding domain. Chromosomal translocations between this gene and various genes encoding transcription factors result in the production of chimeric proteins that are involved in tumorigenesis. These chimeric proteins usually consist of the N-terminal transcriptional activation domain of this protein fused to the C-terminal DNA-binding domain of the transcription factor protein. Mutations in this gene, specifically a t(11;22)(q24;q12) translocation, are known to cause Ewing sarcoma as well as neuroectodermal and various other tumors. Alternative splicing of this gene results in multiple transcript variants. Related pseudogenes have been identified on chromosomes 1 and 14. [provided by RefSeq, Jul 2009] (NCBI Entrez Gene Database, 2130)
Link: http://www.ncbi.nlm.nih.gov/gene/2130
Set type: hub protein
Association: protein-hub protein associations from aggregated protein-protein interaction data
Measurement: association by data aggregation

Genes (184):
FXR2 GNPDA1 PRPF6 MATK RPL31 HERPUD1 MAP1LC3B PHB2 MTMR9 KCNMB1 SMNDC1 RASL11B PRKAB1 BNIP3L MDFI ELAVL4 SALL2 CPSF6 DHX9 USP7 AGT NPPB RFX3 DHRS4 CCDC7
SMAD4 DYNLL2 RBMXL1 WBP4 PLSCR1 ELK1 MYOZ2 ZNF184 BRME1 RNF183 NBPF3 H2BC15 CD177 SUV39H2 SLC4A2 KEL SELENOI HSPA2 RMND5B DMRTB1 RPS15A STK24 ACTL6A SUPT4H1 BAD
TPGS2 GPBP1L1 HDAC3 KHDRBS2 HBP1 TSPAN3 CNST TRPV5 RALYL MAPK8 MYL6 NDUFV1 MNS1 ARHGDIA DHX15 C11orf16 PTK2B ZDHHC3 GSK3B NDUFB1 TRIM37 EZH2 DFFA DDX23 EWSR1
YY1AP1 SRC MAPK11 PRUNE2 MYO1F MAP1LC3A RAB37 MSC ITCH ELAVL3 PCBP1 HMGA1 ATN1 NLE1 YWHAG IRF3 TAF15 TONSL SUZ12 RBM14 FASN ATR MTCP1 RAD23A DYM
CMC4 ZNF165 CXADR KXD1 LILRA3 HMGN4 CD2BP2 CALM1 BLZF1 MAPK14 RASSF1 RHOXF2 DNAJB3P GABARAPL2 PRKCA ATM SSBP2 NINL HLTF WDR37 CHERP ERCC5 WWP1 SLC22A24 ILK
WWP2 CETP CREBBP CPSF7 E2F8 ATXN3 PRTFDC1 TULP2 MAPK3 ESR1 MAPK1 PUF60 NDRG1 GABARAPL1 BTK CFDP1 PGLS NTNG2 HNRNPUL1 NSUN4 FUS VPS72 ZBTB1 EIF2AK4 SNRPC
MAPK1IP1L EIF1B FAM131C KRR1 RBPMS BARD1 CCDC91 POLR2G TMSB4Y GABARAP SLC1A1 ECD TAF1 SNRPN TRIM5 SF1 LCOR POU5F1 ACP6 MAGEA11 MRPS18B MVK POLR3A CEACAM5 SMAD1
PDHX KRIT1 CUEDC2 FLI1 SCMH1 SERP2 POU4F1 ELF3 ZNF383
